Organism: Homo sapiens
Source: miEAA, NPInter mature

microRNAs (1):
- hsa-miR-22-3p

microRNA set: GHc-210E9.2
